KCMF1 (potassium channel modulatory factor 1)
Homo sapiens, ChEA3 tissue library, fibroblast

Content: genes co-expressed with the factor in samples of this tissue

Co-expressed genes (300):
NMT1, RPL7P17, FSCN3, UBE2S, AGBL5, UBE2I, CIMIP2A, HEBP2, KIF1C, EIF5AL1, BCL7A, TAF10, SON, ENSA, USP8, LMO4, CTBP2, RPP25, ADAMTS20, SNX22, MMP24, SCN4A, TBC1D1, STK24, RHEB,
HOXC9, ETF1, RPS26, SERBP1, MAPKAP1, SZRD1, DDX54, PTPN11, CDC6, PNRC2P1, DDTL, MAMDC4, BUB3, C5orf63, HYPK, SUPT4H1, RP11-179A10.2, SMARCD1, MXD3, LIG3, ARF3, TRNP1, POLR2L, RPEL1, MBD2,
CBX1, USP13, RP11-324H7.1, ANAPC1, CCNA2, UQCR10, SNRPB2, AP000568.2, EIF2S2, KNOP1, GMFB, OSBPL6, RP11-130L8.3, LSM3, GPAT4, PGP, GADD45GIP1, HNRNPD, DUT, ARG2, MAGI1, NABP1, WDR33, STRN, ARPC5L,
DYNLL2, DDA1, ODC1, ESRP2, UQCRFS1, RBM12, CAMSAP1, RMND5B, SLC7A1, FUZ, AGFG1, RP3-445O10.1, LRRC4, TUSC1, P2RY11, YBX1, ELOC, AL928654.7, PPP2R5D, SNRPD1, POLR2J, JPT2, PAK1, PHB1, RPA3,
IPO9, XPO5, LARP1, MRPL57, DDX18, EIF2AK4, SNRPD3, UQCC3, RTF1, PABPN1, RGS16, COX7B, CDK12, PELP1, UBE2R2, POMP, UBE2Q1, SLC34A3, CTNNBIP1, KHSRP, NOL7, GCG, CATSPERH, RP5-837J1.1, OR2A4,
C12orf75, AMD1, UBE4B, FEZ2, RP11-1H8.6, GKN2, IGKV1D-43, RP4-560B9.5, MTCO1P35, RP1-37N7.5, ARL2BPP3, OR2L6P, INS, OR52E1, CNNM2, KPNB1, IGLV4-69, FAM149B1, RP11-498M14.1, IMPDH1P4, OR11H6, RAD9A, TRAPPC10, XPO6P1, GINS2,
PDCD2, WBP11, RPL35A, HNRNPUL1, ZNF592, PCSK7, TGS1, NUCLEOLIN, UBP1, RP11-382A20.3, ADIRF, SERF1A, DNAJB5, RP11-173M1.5, CASKIN1, GS1-393G12.13, RP11-315D16.2, MACO1, PAFAH1B1, COXFA4, UPF3AP2, TDRP, NUFIP2, HNRNPL, NLN,
HNRNPA3, MAPK8, YIPF4, LRRC37A4P, SNRPF, SLA2, PRPS1, DNAJC15, MRPL14, AC108039.1, SEPHS1, GPR19, SRP72, SEC62, CROCC2, AC009263.2, RBM27, IPO7, PAWR, MTDH, WWC2, HMMR, IFITM10, ELOBP1, ATP5F1AP7,
SDHAF2, FOLH1B, RBM8A, CBL, IPO5, HTT, REXO1L6P, ZDHHC18, CISD2, USP7, ARHGAP31, TMEM140, CHRAC1, CFL1, RP11-734E19.1, ARHGAP35, CTLA4, NCALD, ATP2A1, RPL28, LRP8, BRICD5, CDCA2, AC002310.10, MRPL17,
SMARCC1, TMA7, NPRL3, TRAPPC3, ZBTB7A, PRICKLE4, PBX2, MIS18A, CCDC34, RPS20, PITPNA, PSPC1, AKAP17A, PAICS, MESP1, MT-ND6, GNB1, TRAF4, SH3PXD2A, ARHGAP11A, PFDN4, ASB1, ESRP1, TOPBP1, MED28,
MED22, AFDN, SIAH1, ARL5A, PITPNC1, CCDC88A, CHML, MRPS21, TNPO1, GRIN2D, CELF1, WDR5, ANP32A, DHFR, TNRC6A, TRIM33, RPS10P3, CMIP, NOP9, GJC1, NRAS, GATAD2A, HSPA4, DUSP16, BRK1,
B3GNT4, C1QTNF2, NUDT16, BMPR1A, CPAP, POLD3, PTCD1, C9orf40, CNTD1, DESI1, SERTM1, RFWD3, PTBP3, TCF3, NKAIN1, ERP29, ABI2, MAL2, RPL36AL, RPRD2, KHNYN, PABPC4, EP300, VKORC1L1, RHCE
